# habituation variant WBPhenotype:0000626

Organism: Caenorhabditis elegans
Source: WormEnrichr library Phenotypes WormBase 2018
Set type: genes associated with a phenotype

Genes (14):
crh-1, fsn-1, mps-1, shw-3, fax-1, osm-6, klp-15, R186.13, che-2, tom-1, adp-1, tax-2, rpm-1, glo-4
